TG(14:1(9Z)/20:2n6/22:1(13Z))
Homo sapiens, Harmonizome dataset HMDB Metabolites of Enzymes

Link: http://www.hmdb.ca/metabolites/HMDB48121
Set type: metabolite
Association: protein-metabolite associations by manual literature curation
Measurement: association by literature curation

Genes (34):
- APOA1 (apolipoprotein A1)
- APOA4 (apolipoprotein A4)
- APOA5 (apolipoprotein A5)
- APOB (apolipoprotein B)
- APOC3 (apolipoprotein C3)
- APOE (apolipoprotein E)
- CD36 (CD36 molecule (CD36 blood group))
- CEL (carboxyl ester lipase)
- CES1 (carboxylesterase 1)
- CETP (cholesteryl ester transfer protein)
- CPT1A (carnitine palmitoyltransferase 1A)
- CPT1B (carnitine palmitoyltransferase 1B)
- CPT2 (carnitine palmitoyltransferase 2)
- DGAT1 (diacylglycerol O-acyltransferase 1)
- DGAT2 (diacylglycerol O-acyltransferase 2)
- LIPA (lipase A, lysosomal acid type)
- LIPC (lipase C, hepatic type)
- LIPE (lipase E, hormone sensitive type)
- LIPF (lipase F, gastric type)
- LIPG (lipase G, endothelial type)
- LPL (lipoprotein lipase)
- MGLL (monoglyceride lipase)
- MOGAT1 (monoacylglycerol O-acyltransferase 1)
- MOGAT2 (monoacylglycerol O-acyltransferase 2)
- MOGAT3 (monoacylglycerol O-acyltransferase 3)
- MTTP (microsomal triglyceride transfer protein)
- P4HB (prolyl 4-hydroxylase subunit beta)
- PLB1 (phospholipase B1)
- PNLIP (pancreatic lipase)
- PNLIPRP1 (pancreatic lipase related protein 1)
- PNLIPRP2 (pancreatic lipase related protein 2 (gene/pseudogene))
- PNPLA3 (patatin like domain 3, 1-acylglycerol-3-phosphate O-acyltransferase)
- PNPLA4 (patatin like domain 4, phospholipase and triacylglycerol lipase)
- SLC27A1 (solute carrier family 27 member 1)
